Set: Responder T cell:Peripheral Blood
Species: Homo sapiens
Database: Enrichr library CellMarker Augmented 2021
Set type: marker genes of a cell type
Resource: http://biocc.hrbmu.edu.cn/CellMarker/

Genes (101):
GPR132, ITGAX, TBC1D10C, ITGAM, GIMAP5, APOBR, CST7, LCP2, CD37, LSP1, TYROBP, SLAMF6, CCR2, GMFG, CD300A, PIK3R5, ARHGAP30, CD84, DOCK8, CYTIP, SIRPG, ARHGAP9, CD52, CD5, ITGB2,
PTPRC, SASH3, NCF1B, NCF1C, PLEK, TLR8, NCKAP1L, IL10RA, LY86, TNFRSF1B, CD2, IKZF1, MPEG1, SIGLEC9, IL2RG, HCST, WAS, GIMAP1, GZMB, CD48, MYO1G, C11orf21, CTSS, RNASE6, SELPLG,
SLAMF1, LAIR1, TIPE2, CD86, BIN2, SLA, CD244, DOK2, GPR183, SIGLEC7, CCR5, CD53, SNX20, TAGAP, TRAF3IP3, DPEP2, NCF1, CD3E, MYO1F, MNDA, GBP5, CCL4, CEACAM21, IL2RA, CYTH4,
ARHGAP25, PSTPIP1, OSM, CD4, AOAH, NKG7, JAML, FGR, CD101, PARVG, ITGAL, AIF1, LST1, HCK, TNFSF8, SELL, NCF4, FCER1G, RASAL3, CD300LF, ALOX5AP, C1orf162, GPR65, ICOS, LILRB2,
HAVCR2
